Organism: Xenopus tropicalis
Source: Gene Ontology annotations
Aspect: biological process
Evidence codes: IBA biological aspect of ancestor; IEA electronic annotation; ISS sequence or structural similarity

Genes annotated directly (2):
- fabp1: acts upstream of or within, IEA
- mfsd2a (major facilitator superfamily domain containing 2A): acts upstream of or within, ISS | involved in, IBA

Genes annotated directly: involved in, IBA (10):
- rbp1 (retinol binding protein 1)
- XB5907626
- fabp6
- fabp4
- fabp2
- rbp2 (retinol binding protein 2)
- pmp2 (peripheral myelin protein 2)
- crabp1 (cellular retinoic acid binding protein 1)
- rbp5 (retinol binding protein 5)
- crabp2 (cellular retinoic acid binding protein 2)

Further genes annotated to more specific terms (28):
abcd1, abcd2, abcd3, abcd4, cd36, cd36l, cpt1b, cpt2, fabp3, LOC100488353, LOC116407702, LOC116407767, oc90, pla2g12a, pla2g12b, pla2g1b, pla2g1bl, pla2g2d, pla2g2e, pla2g3, proca1, slc27a2, slc27a3, slc27a4, slc27a6,
slc5a8, slco2a1, slco3a1

GO term: fatty acid transport
The directed movement of fatty acids into, out of or within a cell, or between cells, by means of some agent such as a transporter or pore. Fatty acids are aliphatic monocarboxylic acids liberated from naturally occurring fats and oils by hydrolysis.
Identifier: GO:0015908
Parent terms: is a lipid transport; is a monocarboxylic acid transport
Child terms with annotated genes: medium-chain fatty acid transport (1); prostaglandin transport (2); long-chain fatty acid transport (24); short-chain fatty acid transport (2); fatty acid transmembrane transport (6)
